Organism: Homo sapiens
Source: Harmonizome dataset DisGeNET Gene-Disease Associations
Set type: disease
Association: gene-disease associations curated from genetic association studies
Measurement: genetic association by data aggregation from genome-wide association and other genetic association studies

Genes (99):
- ABCC8 (ATP binding cassette subfamily C member 8)
- AKT1 (AKT serine/threonine kinase 1)
- ALG8 (ALG8 alpha-1,3-glucosyltransferase)
- ANO1 (anoctamin 1)
- APPL1 (adaptor protein, phosphotyrosine interacting with PH domain and leucine zipper 1)
- B9D2 (B9 domain containing 2)
- BBS10 (Bardet-Biedl syndrome 10)
- BBS4 (Bardet-Biedl syndrome 4)
- BLK (BLK proto-oncogene, Src family tyrosine kinase)
- BUB1B (BUB1 mitotic checkpoint serine/threonine kinase B)
- CC2D2A (coiled-coil and C2 domain containing 2A)
- CDC73 (cell division cycle 73)
- CEL (carboxyl ester lipase)
- CEP120 (centrosomal protein 120)
- CEP290 (centrosomal protein 290)
- CEP55 (centrosomal protein 55)
- CLPB (ClpB family mitochondrial disaggregase)
- COL4A1 (collagen type IV alpha 1 chain)
- COQ2 (coenzyme Q2, polyprenyltransferase)
- DHCR7 (7-dehydrocholesterol reductase)
- DYNC2H1 (dynein cytoplasmic 2 heavy chain 1)
- DYNC2I1 (dynein 2 intermediate chain 1)
- DYNC2I2 (dynein 2 intermediate chain 2)
- EGFR (epidermal growth factor receptor)
- EPO (erythropoietin)
- FKBP1A (FKBP prolyl isomerase 1A)
- FLCN (folliculin)
- FLNB (filamin B)
- GABRD (gamma-aminobutyric acid type A receptor subunit delta)
- GCK (glucokinase)
- GLI3 (GLI family zinc finger 3)
- GPC3 (glypican 3)
- GPC4 (glypican 4)
- HNF1A (HNF1 homeobox A)
- HNF1B (HNF1 homeobox B)
- HNF4A (hepatocyte nuclear factor 4 alpha)
- HSD17B4 (hydroxysteroid 17-beta dehydrogenase 4)
- IFNG (interferon gamma)
- IFT140 (intraflagellar transport 140)
- IFT80 (intraflagellar transport 80)
- INS (insulin)
- KCNAB2 (potassium voltage-gated channel subfamily A regulatory beta subunit 2)
- KCNJ11 (potassium inwardly rectifying channel subfamily J member 11)
- KLF11 (KLF transcription factor 11)
- LRP5 (LDL receptor related protein 5)
- LZTFL1 (leucine zipper transcription factor like 1)
- MAPKBP1 (mitogen-activated protein kinase binding protein 1)
- MKKS (MKKS centrosomal shuttling protein)
- MSH3 (mutS homolog 3)
- NEUROD1 (neuronal differentiation 1)
- NOTCH2 (notch receptor 2)
- NRIP1 (nuclear receptor interacting protein 1)
- P2RX7 (purinergic receptor P2X 7)
- PAEP (progestagen associated endometrial protein)
- PAX2 (paired box 2)
- PAX4 (paired box 4)
- PDSS2 (decaprenyl diphosphate synthase subunit 2)
- PDX1 (pancreatic and duodenal homeobox 1)
- PEX1 (peroxisomal biogenesis factor 1)
- PEX10 (peroxisomal biogenesis factor 10)
- PEX13 (peroxisomal biogenesis factor 13)
- PEX6 (peroxisomal biogenesis factor 6)
- PIGR (polymeric immunoglobulin receptor)
- PIGT (phosphatidylinositol glycan anchor biosynthesis class T)
- PKD1 (polycystin 1, transient receptor potential channel interacting)
- PKD2 (polycystin 2, transient receptor potential cation channel)
- PKHD1 (PKHD1 ciliary IPT domain containing fibrocystin/polyductin)
- PMM2 (phosphomannomutase 2)
- POSTN (periostin)
- PRDM16 (PR/SET domain 16)
- PREP (prolyl endopeptidase)
- PRKCSH (PRKCSH beta subunit of glucosidase II)
- PRKD1 (protein kinase D1)
- PTEN (phosphatase and tensin homolog)
- PTPN22 (protein tyrosine phosphatase non-receptor type 22)
- PUF60 (poly(U) binding splicing factor 60)
- RAD51C (RAD51 paralog C)
- RERE (arginine-glutamic acid dipeptide repeats)
- RMND1 (required for meiotic nuclear division 1 homolog)
- RPGRIP1L (RPGRIP1 like)
- SCT (secretin)
- SDCCAG8 (SHH signaling and ciliogenesis regulator SDCCAG8)
- SEC61A1 (SEC61 translocon subunit alpha 1)
- SELE (selectin E)
- SETBP1 (SET binding protein 1)
- SKI (SKI proto-oncogene)
- SMYD2 (SET and MYND domain containing 2)
- SNRPB (small nuclear ribonucleoprotein polypeptides B and B1)
- SPARC (secreted protein acidic and cysteine rich)
- TFAP2A (transcription factor AP-2 alpha)
- TIMP2 (TIMP metallopeptidase inhibitor 2)
- TMEM216 (transmembrane protein 216)
- TMEM231 (transmembrane protein 231)
- TMEM237 (transmembrane protein 237)
- TRRAP (transformation/transcription domain associated protein)
- TSC1 (TSC complex subunit 1)
- TSC2 (TSC complex subunit 2)
- WDR35 (WD repeat domain 35)
- ZNF148 (zinc finger protein 148)

Gene list: Simple Renal Cyst
Link: https://www.disgenet.org/browser/0/1/0/C0268800
